Compound: ML287
Species: Homo sapiens
Database: Probes & Drugs

Targets (6):
- IMPA1 (inositol monophosphatase 1): biochemical pActivity 4.6
- AMPC: biochemical pActivity 4.05
- RORC (RAR related orphan receptor C): biochemical pActivity 6.2
- TP53 (tumor protein p53): biochemical pActivity 5.05
- LMNA (lamin A/C): biochemical pActivity 4.75
- HPGD (15-hydroxyprostaglandin dehydrogenase): biochemical pActivity 4.4
